# regulation of megakaryocyte differentiation

Organism: Macaca mulatta
Source: Gene Ontology annotations
Aspect: biological process
Evidence codes: IEA electronic annotation

Any process that modulates the frequency, rate or extent of megakaryocyte differentiation.

Genes annotated directly: involved in, IEA (4):
- PRMT1 (protein arginine methyltransferase 1)
- EIF6 (eukaryotic translation initiation factor 6)
- RBM15 (RNA binding motif protein 15)
- CNOT4 (CCR4-NOT transcription complex subunit 4)

Further genes annotated to more specific terms (13):
FAXDC2, HMGB2, KDM1A, MTURN, MYB, PF4, PITHD1, RAB7B, RCOR1, SCIN, TESC, THPO, ZNF16

Identifier: GO:0045652
Parent terms: is a regulation of myeloid cell differentiation
Regulates: regulates megakaryocyte differentiation
Child terms with annotated genes: negative regulation of megakaryocyte differentiation (3); positive regulation of megakaryocyte differentiation (11)
